SNU1041
Homo sapiens, Harmonizome dataset DepMap CRISPR Gene Dependency

cell line derived from upper_aerodigestive_tract (Cancer Cell Line Encyclopedia)

Link: https://depmap.org/portal/cell_line/ACH-000618
Set type: cell line
Association: gene-cell line associations by sensitivity of cell line to gene knockdown
Measurement: relative cell proliferation

Genes (431):
MMP7, TMEM209, ZBTB24, CYP2W1, CEP41, RMC1, COQ8B, LYRM7, OSER1, LRFN4, ERI1, ZNF33A, WDR91, TMEM123, INKA1, ARFGEF1, TOPORS, GCFC2, VSTM5, CNTN5, FUT1, TSNAXIP1, GPR39, KYAT1, TXN2,
CLPP, RELT, OSBPL9, KIF12, CLPX, FAM20C, MYOM3, SYNGR1, GSTP1, DAGLB, MTO1, GMDS, PDSS2, PCDHAC2, OR9G1, B3GNT1, UGDH, AP2A1, SPR, YBEY, NHLH2, NUTM2F, DENND4B, TMEM38A, CENPQ,
COQ3, MTX1, COA4, JTB, DNASE2, CTTN, NDUFAF6, RAI1, DLEC1, RTN4RL2, IAH1, DMAC1, TMEM26, NPFF, COQ10B, FSCN1, MDH2, SLC25A42, OR1J2, MRM3, SCO2, CD63, RAB8A, PLAC9, SDR9C7,
MUC1, IFFO1, GNPNAT1, SYT12, KLHL2, GNMT, CDC42EP1, XKR8, HSPA13, YIPF2, C19orf38, WDR81, PYGM, DNAJC15, SNAI2, SLC35A1, ALKBH7, PHLDA3, FOXRED1, MS4A5, IFRD2, MAST1, ATP6V0E1, MTERF4, MCAT,
FCHO2, CD302, CTDSPL2, ALOX5AP, SIPA1, SCO1, ARLN, RNF216, R3HDML, PDHA1, BSN, CNIH2, MSH6, APEH, DLAT, LAMP1, RGS19, IL36B, C14orf119, REXO2, FDX1, CLUH, GTF3C6, UHRF2, IGSF6,
LRP2, CSKMT, COX19, COG5, IRF2BP2, SRA1, SLC48A1, NHERF2, PPP1R35, MECR, RTN4IP1, LGALS7B, MTERF3, KRT40, ECSIT, TKFC, TM7SF2, ADCYAP1R1, SCGB2A1, CCDC85B, CST6, MRPS18C, RBM5, CWF19L1, MYL4,
NDUFA5, FCMR, UQCR11, QTRT1, ZFPL1, HNRNPD, PET117, COQ5, WDR41, MAL, GRXCR2, MADCAM1, DOLPP1, OCA2, NPTXR, CDKN2D, COX18, KCTD16, TDRKH, PCBP4, ID1, GRSF1, FAXC, NDUFB2, RAB3D,
NDUFAF7, AKAP19, DEF8, MLH3, SLC29A4, LIN54, NPM3, OR4C15, CREBL2, PCDHB2, AIMP2, RAD23A, NDUFS3, NFU1, WDR76, SNX32, FADD, GATC, TIMMDC1, ZDHHC24, VWCE, BECN1, RUNDC1, COX15, RANGRF,
NDUFV2, ALPL, OR6Y1, AMBRA1, SLC44A5, SPICE1, RAP1GAP2, NDUFAF4, MRPL44, RGN, LARP4B, C12orf56, BST2, GNE, SLC71A2, TMPO, RPUSD3, ZNRD2, BBS1, NDUFA3, FTCD, MTG1, ART3, RETSAT, APC,
TGIF2LX, GSTT2B, FAM76B, PAQR3, SLC2A14, RNF31, SOCS7, TMEM9, NDUFA10, CEP126, GREM1, C1QB, MICALL2, COG6, PDHX, SPTA1, ZCCHC24, GABRB3, MAP3K11, MST1R, GLTPD2, DES, NDRG4, MRPL40, TROAP,
BCKDHA, PDSS1, BMP3, KRT25, NDUFC1, NKAPD1, FBN3, MARF1, FBXO33, VMA21, PYURF, SEC22C, HEYL, C2orf15, PDE12, ECE1, SP5, RABIF, TNNI1, RCOR2, PTRH2, NUBPL, NDUFA1, TAMALIN, TMEM200B,
E2F5, FASTKD3, RASD1, BRMS1, POU3F3, CAPN12, ATP5PO, GTPBP8, ACOT6, OTUD5, DNAJC13, POLG2, PC, ZFX, TEX38, BDH2, IRF7, MIPEP, COQ7, ACAD9, CHRM1, COG7, COA6, TRIM49B, SPTBN4,
FREM2, H3C7, FBLN7, NDUFB11, OGA, CMTM5, KLF1, CXCL17, CTXN1, MMGT1, USP34, SLX9, ZNF419, GNG3, RAB11A, H3C4, ZNF589, COXFA4L2, IBA57, ZC3H6, TMEM62, JUNB, PTDSS1, ANKRD23, CHKA,
PPIH, ZSWIM3, PHF14, LARP4, GID4, PCDHGC3, P2RX5, CEACAM3, RAD50, TEX19, MEP1A, GBX2, CDHR4, IGLL1, MRPS30, CPE, RIN1, SNX15, SCIN, POLE3, EPOR, ABCB11, TASOR2, RHPN1, TMEM179B,
CYB5B, LIMK1, NAA38, STARD9, PLIN4, AASDHPPT, INO80D, USP19, ANXA8L1, BOLA3, YIPF7, FASTKD5, FAHD1, CRY2, AQP9, TRIT1, HCRT, RNASEL, GCM2, WFDC6, TPPP2, WFDC2, FANCM, TPM3, SOWAHC,
PITRM1, TMEM208, KATNAL1, NRXN3, RRP36, NDUFAF3, PDXP, POU6F1, RMND1, RRAD, MRPL19, SMTN, SLC10A5, GFM2, CORO2A, RPIA, POC1A, PPARA, ABI3, TP63, HARS2, EML6, SETD2, ACOXL, MRPS28,
ARRDC2, PRKRIP1, CRX, PMVK, HOXB9, SRRM2, FBXL18, TRMO, CALHM2, TSTD1, TIMM8A, H4C4, TIE1, COX4I1, GNPDA2, SYT16, TMEM230, RASGRP2, HIP1R, H2AC21, FRMD5, TRUB2, ATP5PF, RBBP7, SLC39A10,
GUSB, ANGPTL6, SRPK1, SEMA3A, ZBTB3, DNPH1
